Organism: Homo sapiens
Source: miEAA, NPInter mature

microRNAs (1):
hsa-miR-339-5p

microRNA set: HOXD10
